GO term: thiamine diphosphate biosynthetic process
Species: Canis lupus familiaris
Database: Gene Ontology annotations
Description: The chemical reactions and pathways resulting in the formation of thiamine diphosphate, a derivative of thiamine (vitamin B1) which acts as a coenzyme in a range of processes including the Krebs cycle.
Identifier: GO:0009229
Synonyms: thiamin diphosphate biosynthetic process; thiamin pyrophosphate biosynthesis; thiamin pyrophosphate biosynthetic process; thiamine diphosphate anabolism; thiamine diphosphate biosynthesis; thiamine diphosphate formation
Parent terms: is a thiamine diphosphate metabolic process; is a thiamine-containing compound biosynthetic process; is a organophosphate biosynthetic process
Aspect: biological process
Evidence codes: IEA electronic annotation

Genes annotated directly: involved in, IEA (4):
TPK1, SLC25A19, THTPA, SLC19A2
